Organism: Danio rerio
Source: Gene Ontology annotations
Aspect: biological process
Evidence codes: IEA electronic annotation

Genes annotated directly (3):
- gphna (gephyrin a): involved in, IEA
- mocs2 (molybdenum cofactor synthesis 2): involved in, IEA
- gphnb (gephyrin b): involved in, IEA

Further genes annotated to more specific terms (3):
- mocos (molybdenum cofactor sulfurase)
- mocs1 (molybdenum cofactor synthesis 1)
- mocs3 (molybdenum cofactor synthesis 3)

GO term: molybdopterin cofactor biosynthetic process
The chemical reactions and pathways resulting in the formation of the molybdopterin cofactor (Moco), essential for the catalytic activity of some enzymes, e.g. sulfite oxidase, xanthine dehydrogenase, and aldehyde oxidase. The cofactor consists of a mononuclear molybdenum (Mo-molybdopterin) or tungsten ion (W-molybdopterin) coordinated by one or two molybdopterin ligands.
Identifier: GO:0032324
Synonyms: molybdopterin cofactor anabolism; molybdopterin cofactor synthesis
Parent terms: is a molybdopterin cofactor metabolic process; is a organophosphate biosynthetic process
Child terms with annotated genes: Mo-molybdopterin cofactor biosynthetic process (6)
